AXONEMAL MICROTUBULE
Homo sapiens, Enrichr library COMPARTMENTS Curated 2025

Set type: proteins located in a subcellular compartment
Resource: https://compartments.jensenlab.org/Search

Genes (34):
CFAP20 EFHC2 TEKT1 NME7 RIBC2 SPAG8 CIMIP2C CIMIP2B SAXO1 MNS1 TUBA1A CFAP144 ENKUR SPACA9 TEKT4 ARL6 EFHB IFT70B TEKT2 TEKT3 TUBB4B CEP162 PACRG CFAP161 IFT70A
CFAP126 CFAP210 CFAP52 EFHC1 ARFGEF2 CFAP45 CFAP77 SAXO2 CFAP53
